Organism: Homo sapiens
Source: DSigDB
Evidence: ChEMBL activity

Targets (1):
- CYP3A4 (cytochrome P450 family 3 subfamily A member 4): Potency 25118.9 nM

Compound: 4,4'-Methylenedianiline
